Gene list: mouth neoplasm
Species: Homo sapiens
Database: Harmonizome dataset GWASdb SNP-Phenotype Associations
Description: A tumor (abnormal growth of tissue) of the mouth. (Human Phenotype Ontology, HP_0012290)
Link: http://jjwanglab.org/gwasdb/gwasdb2/gwasdb2/go_trait/HP:0012290
Set type: phenotype
Association: gene-phenotype associations by manual GWAS curation
Measurement: genetic association by data aggregation from genome-wide association and other genetic association studies

Genes (70):
SND1, GRIK2, PPP4R1L, ETV6, PTPRJ, ANKRD17, NFIB, ACOXL, GSDME, LNX1, PPIH, TRAM2, ZNF395, JAG1, CCDC3, KDM1A, DCC, HTR4, WWOX, MGAT5B, SIM1, NELL1, NFATC2, FHIT, SYK,
SASH1, SNTB1, CNTNAP2, PREX2, GALNT5, MMP2, SOX5, OPCML, RPS6KA2, TAF3, SAMD4A, ATRNL1, AQR, GALNT13, FGF14, CNTN4, ZBTB46, POLE, STRN4, TPTE2, EIF3L, ITSN1, HS6ST3, UBE2E2, SLC36A4,
IRAK3, USP47, BCR, LOC643406, SORCS3, PCSK5, COL25A1, RASGRP3, GRIK4, GPC5, ASIC2, CAMK4, PTPRG, TCF7L2, CRYL1, FTO, NPAS3, RPTOR, DOCK1, TSPEAR
